Organism: Homo sapiens
Source: Enrichr library Virus-Host PPI P-HIPSTer 2020
Set type: human proteins that interact, or are predicted to interact, with a virus or viral protein
Resource: http://phipster.org/

Genes (77):
- A8MT79
- ALPK3 (alpha kinase 3)
- ARHGEF4 (Rho guanine nucleotide exchange factor 4)
- ARRB2 (arrestin beta 2)
- ATM (ATM serine/threonine kinase)
- B2M (beta-2-microglobulin)
- BAG3 (BAG cochaperone 3)
- BRCA1 (BRCA1 DNA repair associated)
- CD1C (CD1c molecule)
- CD8A (CD8 subunit alpha)
- CEACAM21 (CEA cell adhesion molecule 21)
- CEACAM4 (CEA cell adhesion molecule 4)
- CSNK2A1 (casein kinase 2 alpha 1)
- DAXX (death domain associated protein)
- EP300 (EP300 lysine acetyltransferase)
- ESR1 (estrogen receptor 1)
- FCGRT (Fc gamma receptor and transporter)
- FLNA (filamin A)
- FLNB (filamin B)
- FLNC (filamin C)
- FN1 (fibronectin 1)
- FOXO3 (forkhead box O3)
- GRB2 (growth factor receptor bound protein 2)
- GSK3B (glycogen synthase kinase 3 beta)
- HDAC1 (histone deacetylase 1)
- HDAC9 (histone deacetylase 9)
- HLA-A (major histocompatibility complex, class I, A)
- HLA-B (major histocompatibility complex, class I, B)
- HLA-C (major histocompatibility complex, class I, C)
- HLA-DMA (major histocompatibility complex, class II, DM alpha)
- HLA-DRB1 (major histocompatibility complex, class II, DR beta 1)
- HLA-E (major histocompatibility complex, class I, E)
- HLA-F (major histocompatibility complex, class I, F)
- HLA-G (major histocompatibility complex, class I, G)
- HLA-H (major histocompatibility complex, class I, H (pseudogene))
- ICOSLG (inducible T cell costimulator ligand)
- ITGA4 (integrin subunit alpha 4)
- ITGB1 (integrin subunit beta 1)
- JAK2 (Janus kinase 2)
- KAZALD1 (Kazal type serine peptidase inhibitor domain 1)
- KIR3DS1 (killer cell immunoglobulin like receptor, three Ig domains and short cytoplasmic tail 1)
- LILRB1 (leukocyte immunoglobulin like receptor B1)
- LILRB2 (leukocyte immunoglobulin like receptor B2)
- MDM2 (MDM2 proto-oncogene)
- MDN1 (midasin AAA ATPase 1)
- NPM1 (nucleophosmin 1)
- PSMD4 (proteasome 26S subunit ubiquitin receptor, non-ATPase 4)
- RAET1E (retinoic acid early transcript 1E)
- RAET1G (retinoic acid early transcript 1G)
- RAET1L (retinoic acid early transcript 1L)
- RB1 (RB transcriptional corepressor 1)
- RBL1 (RB transcriptional corepressor like 1)
- RBL2 (RB transcriptional corepressor like 2)
- SFN (stratifin)
- SIRT1 (sirtuin 1)
- SMAD3 (SMAD family member 3)
- SMARCA2 (SWI/SNF related BAF chromatin remodeling complex subunit ATPase 2)
- SMARCA4 (SWI/SNF related BAF chromatin remodeling complex subunit ATPase 4)
- SQSTM1 (sequestosome 1)
- SRC (SRC proto-oncogene, non-receptor tyrosine kinase)
- STAT1 (signal transducer and activator of transcription 1)
- STAT3 (signal transducer and activator of transcription 3)
- TP53 (tumor protein p53)
- TRBC2 (T cell receptor beta constant 2)
- TRIM28 (tripartite motif containing 28)
- ULBP1 (UL16 binding protein 1)
- ULBP2 (UL16 binding protein 2)
- ULBP3 (UL16 binding protein 3)
- VARS1 (valyl-tRNA synthetase 1)
- VCAM1 (vascular cell adhesion molecule 1)
- VCP (valosin containing protein)
- YWHAB (tyrosine 3-monooxygenase/tryptophan 5-monooxygenase activation protein beta)
- YWHAE (tyrosine 3-monooxygenase/tryptophan 5-monooxygenase activation protein epsilon)
- YWHAG (tyrosine 3-monooxygenase/tryptophan 5-monooxygenase activation protein gamma)
- YWHAH (tyrosine 3-monooxygenase/tryptophan 5-monooxygenase activation protein eta)
- YWHAQ (tyrosine 3-monooxygenase/tryptophan 5-monooxygenase activation protein theta)
- YWHAZ (tyrosine 3-monooxygenase/tryptophan 5-monooxygenase activation protein zeta)

Set: Cercopithecine betaherpesvirus 5 membrane glycoprotein US3 (gene: US3)
